Disease: blepharophimosis, ptosis, and epicanthus inversus syndrome
Species: Homo sapiens
Database: Rat Genome Database disease ontology annotations
Description: A syndrome characterized by blepharophimosis, ptosis, epicanthus inversus, and telecanthus with (type I) or without (premature ovarian failure) that has material basis in heterozygous or rarely homozygous mutation in the FOXL2 gene on chromosome 3q22.3.
Identifier: DOID:14778
Synonyms: blepharophimosis, ptosis, and epicanthus inversus; blepharophimosis-ptosis-epicanthus inversus syndrome; blepharophimosis syndrome; BPES
Parent terms: is a autosomal genetic disease; is a blepharophimosis; is a Duane retraction syndrome; is a Urogenital Abnormalities; is a Skin Abnormalities
Child terms with annotated genes: Blepharophimosis Syndrome Type 1 (1); Blepharophimosis Syndrome Type 2 (1)
Evidence codes: EXP inferred from experiment; IAGP association of genotype and phenotype; ISS sequence or structural similarity

Genes annotated directly (1):
- FOXL2 (forkhead box L2): EXP from CTD; EXP from CTD PMID:16283882; IAGP from ClinVar; 11 more
